Organism: Homo sapiens
Source: ChEA3 tissue library, circulatory
Content: genes co-expressed with the factor in samples of this tissue

Co-expressed genes (300):
KREMEN2, S100A2, NBEAP3, UGT2B7, ZBED10P, C1QL1, CD70, CSPG5, FBXO2, NOTUM, MAD2L2, MNX1, TP73, PRR5-ARHGAP8, PAX2, LRTM2, ZIC2, HMSD, IL22RA1, LSR, TERT, LARGE2, RBM11, NCOR1P1, ARHGEF16,
USP43, BEGAIN, MT1JP, C1QL4, CATSPERZ, LRRN4, RASGEF1C, PROC, AP1M2, CDC42BPG, KCTD14, RHEBL1, MANEAL, PKP3, VSTM1, HUS1B, NEUROG2, KRT8, HENMT1, ATOH7, TINAG, CCNO, PKMYT1, NETO1, SPINT2,
PDZK1IP1, DLX1, PHF21B, STRA13, ADGRB1, CAPSL, RIPK4, CDT1, BRSK2, BCL2L12, KIAA0319, AC007325.4, SLC48A1, HOXD11, NELFCD, CA10, RECQL4, SEPTIN14P12, PDZD4, MATN4, FAM81A, LY6K, UCN2, H2AB3, KHDC1L,
PRSS22, TMEM52, INSM2, MYBL2, CATSPERQ, KIF2C, HSD17B10, E2F1, DDX27, TRIML1, CDRT15P10, FAHD2B, KRT32, NUDT1, CNFN, CYP4F29P, RP11-501C14.7, GPR3, ENO1, GALNT14, FAM241B, ZNF593, ZBED2, CHMP1A, CAMSAP3,
OTX1, GJB3, H2AB2, RARRES2P6, SERPINA6, TRAIP, KIRREL2, FAM43B, KISS1R, DBNDD2, ACTR5, HMGB2P1, CRYBG2, DRC10, CORT, RTN4R, MT1E, NCAPH2, CLPSL2, UBE2S, RP4-800M22.1, CITED4, CTAGE8, GPRIN1, APOBEC3B,
CYC1, ADM5, HESX1, ITPKA, LHX1, RBFA, ROPN1L, HMCES, RAP1GAP, NSUN5, RP13-726E6.2, FAM209A, RP11-109N23.6, SLC26A10P, GSS, GREP1, SUV39H1, CLDN9, GRIN2C, MCIDAS, GAD1, ADRM1, TOMM40, RPS6KA1, PQBP1,
FBXL16, SYP, MAPK8IP2, RIMS3, MT2A, LA16C-60H5.7, FAM156B, ACOT1, WDR62, GPRC5D, CTSV, TRIM7, ELFN1, TIGD3, E2F2, BAIAP2L1, OVOL2, TMEM89, LAGE3, RRP1, SNRPB, HOXC13, RP13-644M16.5, WFDC2, UBE2C,
CFAP144, POU5F1, MT1XP1, TK1, MTG2, TIMM17B, IFNLR1, ASPNAT, RAB19, MVD, XK, BOP1, ABCC6P2, TMEM191B, HNF1B, AKR7A3, CDCA5, RHOV, PIMREG, HSPBP1, IRX2-DT, KRTAP2-4, NMU, F8A1, RIPPLY2,
BRD9, CIB2, CFAP73, NMD3P1, C19orf33, H2AX, NRG2, SYNGR3, SPDYE17, CDK5RAP1, PDF, CLPTM1L, CTNNBL1, DLL3, DUSP9, RP1-34B20.4, GRB7, HES6, SMIM45, ATAD3B, SPATA33, KRT16, ATAD3A, MAP7, PLP2,
DMKN, AC016292.3, OR2B6, CFAP90, CCNE1, GALR2, HSD11B2, PAFAH1B3, SLC29A2, AUNIP, SFN, SLCO4A1, EPHA6, LY6D, TTC9B, LBX1, ACD, SSTR5, SHISA8, PLEKHG4B, PDRG1, F12, DKKL1, EGR4, ZNF602P,
ALKBH2, EBI3, LRRC61, DFFBP1, DDR1, STK32C, IDH3B, TRIP13, PEMT, DDX19B, WRAP53, RRP9, DNAI1, PRPF6, RP11-788A1.1, ID1, PAQR4, B4GALNT1, TSEN54, SLC35H1, PFN1, ATP5MC1P4, AURKAIP1, CYP27B1, KLHDC4,
COCH, NOC2L, FOXRED1, ACY3, RP11-350O14.18, METTL1, RPL8, PRKCZ, DISP3, CDC20, GPKOW, ADORA1, TRAPPC2L, UQCRC1, RP1-228P16.1, DHDH, S100A6, TUBB8B, PPFIA3, SYT8, PCNA, ECI1, TUBB8P7, RFC2, GLTPD2

Transcription factor: SPDEF (SAM pointed domain containing ETS transcription factor)
